TG(20:3n6/20:4(5Z,8Z,11Z,14Z)/20:4(8Z,11Z,14Z,17Z))
Homo sapiens, Harmonizome dataset HMDB Metabolites of Enzymes

Link: http://www.hmdb.ca/metabolites/HMDB53888
Set type: metabolite
Association: protein-metabolite associations by manual literature curation
Measurement: association by literature curation

Genes (34):
- DGAT2 (diacylglycerol O-acyltransferase 2)
- LIPC (lipase C, hepatic type)
- DGAT1 (diacylglycerol O-acyltransferase 1)
- APOA5 (apolipoprotein A5)
- LIPF (lipase F, gastric type)
- PNPLA4 (patatin like domain 4, phospholipase and triacylglycerol lipase)
- CPT1A (carnitine palmitoyltransferase 1A)
- CETP (cholesteryl ester transfer protein)
- MOGAT3 (monoacylglycerol O-acyltransferase 3)
- APOC3 (apolipoprotein C3)
- MGLL (monoglyceride lipase)
- PNPLA3 (patatin like domain 3, 1-acylglycerol-3-phosphate O-acyltransferase)
- LIPA (lipase A, lysosomal acid type)
- APOA1 (apolipoprotein A1)
- MOGAT1 (monoacylglycerol O-acyltransferase 1)
- CPT1B (carnitine palmitoyltransferase 1B)
- APOB (apolipoprotein B)
- CES1 (carboxylesterase 1)
- PNLIPRP2 (pancreatic lipase related protein 2 (gene/pseudogene))
- SLC27A1 (solute carrier family 27 member 1)
- CD36 (CD36 molecule (CD36 blood group))
- LIPG (lipase G, endothelial type)
- LIPE (lipase E, hormone sensitive type)
- MOGAT2 (monoacylglycerol O-acyltransferase 2)
- PNLIP (pancreatic lipase)
- CEL (carboxyl ester lipase)
- PLB1 (phospholipase B1)
- CPT2 (carnitine palmitoyltransferase 2)
- P4HB (prolyl 4-hydroxylase subunit beta)
- MTTP (microsomal triglyceride transfer protein)
- PNLIPRP1 (pancreatic lipase related protein 1)
- APOA4 (apolipoprotein A4)
- LPL (lipoprotein lipase)
- APOE (apolipoprotein E)
